Organism: Homo sapiens
Source: Rat Genome Database disease ontology annotations
Evidence codes: IAGP association of genotype and phenotype

Genes annotated directly (2):
- ACACA (acetyl-CoA carboxylase alpha): IAGP from ClinVar PMID:25741868
- MED13L (mediator complex subunit 13L): IAGP from ClinVar; IAGP from OMIM; IAGP from ClinVar PMID:14638541; 13 more

Disease: impaired intellectual development and distinctive facial features with or without cardiac defects
A syndromic intellectual disability characterized by mild-to-profound developmental delay, intellectual disability, speech delay, hypotonia, variable congenital heart defects, and distinctive dysmorphic facial features including frontal bossing, upslanting palpebral fissures, depressed nasal bridge with bulbous tip, and macrostomia that has material basis in heterozygous mutation in the MED13L gene on chromosome 12q24.
Identifier: DOID:0070776
Synonyms: Asadollahi-Rauch syndrome; cardiac anomalies - developmental delay - facial dysmorphism syndrome; impaired intellectual development and distinctive facial features with or without cardiac defects; MED13L-related intellectual disability; MED13L syndrome; mental retardation and distinctive facial features with or without cardiac defects
Parent terms: is a autosomal recessive disease; is a syndromic intellectual disability; is a congenital heart disease; is a Facies; is a Craniofacial Abnormalities
